hypomyelinating leukodystrophy 20
Homo sapiens, Alliance of Genome Resources disease annotations

A hypomyelinating leukodystrophy characterized by progressive loss of developmental milestones starting at about 12 to 16 months of age after normal early development that has material basis in homozygous or compound heterozygous mutation in CNP on chromosome 17q21.2.

Identifier: DOID:0112153
Synonyms: CNP-RELATED CONDITION; HLD20
Parent terms: is a autosomal recessive disease; is a hypomyelinating leukodystrophy
Evidence codes: IAGP association of genotype and phenotype

Associated genes (1):
- CNP (2',3'-cyclic nucleotide 3' phosphodiesterase): implicated, IAGP
